# T84

Organism: Homo sapiens
Source: Enrichr library DepMap WG CRISPR Screens Sanger CellLines 2019
Set type: genes whose CRISPR knockout reduces the fitness of a cancer cell line
Resource: https://depmap.org/

Genes (88):
- ANKMY2 (ankyrin repeat and MYND domain containing 2)
- NUCB2 (nucleobindin 2)
- PIK3CA (phosphatidylinositol-4,5-bisphosphate 3-kinase catalytic subunit alpha)
- TMEM42 (transmembrane protein 42)
- STX4 (syntaxin 4)
- ZNF284 (zinc finger protein 284)
- NMI (N-myc and STAT interactor)
- SLC25A40 (solute carrier family 25 member 40)
- BARD1 (BRCA1 associated RING domain 1)
- LUC7L2 (LUC7 like 2, pre-mRNA splicing factor)
- NDEL1 (nudE neurodevelopment protein 1 like 1)
- SCAP (SREBF chaperone)
- NANP (N-acetylneuraminic acid phosphatase)
- SNAP23 (synaptosome associated protein 23)
- MAP2K4 (mitogen-activated protein kinase kinase 4)
- WASF2 (WASP family member 2)
- TYK2 (tyrosine kinase 2)
- DPM1 (dolichyl-phosphate mannosyltransferase subunit 1, catalytic)
- DNAJA1 (DnaJ heat shock protein family (Hsp40) member A1)
- COX19 (cytochrome c oxidase assembly factor COX19)
- ZNF141 (zinc finger protein 141)
- ERVV-2 (endogenous retrovirus group V member 2, envelope)
- PHGR1 (proline, histidine and glycine rich 1)
- ZNF570 (zinc finger protein 570)
- NUCKS1 (nuclear casein kinase and cyclin dependent kinase substrate 1)
- CNGA1 (cyclic nucleotide gated channel subunit alpha 1)
- SNX6 (sorting nexin 6)
- GALK2 (galactokinase 2)
- HMGN1 (high mobility group nucleosome binding domain 1)
- RAD21L1 (RAD21 cohesin complex component like 1)
- SPANXA2 (SPANX family member A2)
- GLRA2 (glycine receptor alpha 2)
- ZNF426 (zinc finger protein 426)
- MAJIN (membrane anchored junction protein)
- BOLA3 (bolA family member 3)
- LEKR1 (leucine, glutamate and lysine rich 1)
- CCDC172 (coiled-coil domain containing 172)
- DEPDC7 (DEP domain containing 7)
- KPNA4 (karyopherin subunit alpha 4)
- RAD9B (RAD9 checkpoint clamp component B)
- THAP12 (THAP domain containing 12)
- DCPH1 (damage control phosphatase 1)
- PRAMEF2 (PRAME family member 2)
- PPP3CB (protein phosphatase 3 catalytic subunit beta)
- HMGN5 (high mobility group nucleosome binding domain 5)
- MVD (mevalonate diphosphate decarboxylase)
- DLD (dihydrolipoamide dehydrogenase)
- CAB39 (calcium binding protein 39)
- KRTAP9-2 (keratin associated protein 9-2)
- ELP2 (elongator acetyltransferase complex subunit 2)
- ANGPTL5 (angiopoietin like 5)
- PSMC5 (proteasome 26S subunit, ATPase 5)
- CRIPT (CXXC repeat containing interactor of PDZ3 domain)
- LCE1C (late cornified envelope 1C)
- GYPE (glycophorin E (MNS blood group))
- RGS13 (regulator of G protein signaling 13)
- SETDB2 (SET domain bifurcated histone lysine methyltransferase 2)
- PPP4R3A (protein phosphatase 4 regulatory subunit 3A)
- AP3S1 (adaptor related protein complex 3 subunit sigma 1)
- CTAGE9 (CTAGE family member 9)
- AKR1C2 (aldo-keto reductase family 1 member C2)
- PDAP1 (PDGFA associated protein 1)
- CEP126 (centrosomal protein 126)
- KRTAP5-7 (keratin associated protein 5-7)
- IQCB1 (IQ motif containing B1)
- MCMDC2 (minichromosome maintenance domain containing 2)
- GPR22 (G protein-coupled receptor 22)
- RAB6A (RAB6A, member RAS oncogene family)
- KRAS (KRas proto-oncogene, GTPase)
- LARP7 (La ribonucleoprotein 7, transcriptional regulator)
- SLC25A25 (solute carrier family 25 member 25)
- RNF4 (ring finger protein 4)
- F9 (coagulation factor IX)
- MRPL11 (mitochondrial ribosomal protein L11)
- POC1B-GALNT4 (POC1B-GALNT4 readthrough)
- UGT1A5 (UDP glucuronosyltransferase family 1 member A5)
- FAM133B (family with sequence similarity 133 member B)
- VN1R1 (vomeronasal 1 receptor 1)
- TCEAL7 (transcription elongation factor A like 7)
- TIMM23 (translocase of inner mitochondrial membrane 23)
- CCDC91 (coiled-coil domain containing 91)
- PAIP1 (poly(A) binding protein interacting protein 1)
- IFT88 (intraflagellar transport 88)
- IFNA21 (interferon alpha 21)
- NDUFS5 (NADH:ubiquinone oxidoreductase subunit S5)
- USP46 (ubiquitin specific peptidase 46)
- ERGIC2 (ERGIC and golgi 2)
- ASNS (asparagine synthetase (glutamine-hydrolyzing))
